Set: photoreceptor cell differentiation (GO:0046530)
Species: Danio rerio
Database: FishEnrichr library GO Biological Process GeneRIF
Set type: genes linked to the term through PubMed papers that mention both

Genes (10):
- gatd3l (glutamine amidotransferase class 1 domain containing 3, like)
- kif7 (kinesin family member 7)
- ubr3 (ubiquitin protein ligase E3 component n-recognin 3)
- dzank1 (double zinc ribbon and ankyrin repeat domains 1)
- neurod1 (neuronal differentiation 1)
- opn1lw2 (opsin 1 (cone pigments), long-wave-sensitive, 2)
- ninl (ninein-like)
- opn1lw1 (opsin 1 (cone pigments), long-wave-sensitive, 1)
- her4.2 (hairy-related 4, tandem duplicate 2)
- kif17 (kinesin family member 17)
